Regulator: DEDD2 (death effector domain containing 2)
Species: Homo sapiens
Database: RegNetwork

Targets (6):
CASP10, CASP8, CFLAR, DEDD, DEDD2, GTF3C3
